Inflammatory bowel disease signaling
Homo sapiens, Harmonizome dataset WikiPathways Pathways 2024

Link: https://www.wikipathways.org/pathways/WP5198.html
Set type: pathway
Association: protein-pathway associations from curated pathways
Measurement: association by literature curation

Genes (43):
FOXP3 GATA3 HLA-DMA IFNG IFNGR1 IL10 IL12A IL12RB1 IL12RB2 IL13 IL17F IL18 IL18RAP IL1A IL2 IL21 IL21R IL22 IL23A IL23R IL2RG IL4 IL4R IL5 IL6
JUN MAF NFATC1 NFKB1 NOD2 RORA RORC SMAD2 STAT1 STAT3 STAT4 STAT6 TBX21 TGFB1 TLR2 TLR4 TLR5 TNF
